Organism: Homo sapiens
Source: Harmonizome dataset GWASdb SNP-Phenotype Associations
Set type: phenotype
Association: gene-phenotype associations by manual GWAS curation
Measurement: genetic association by data aggregation from genome-wide association and other genetic association studies

Genes (65):
IRF4, PTK2, CHSY1, CFB, HLA-DRA, TDRKH, TSBP1, FAT1, NALF1, BTNL2, MOBP, SOX5, LOC100289473, ACOXL, PTPRD, FSHR, GALNT12, SLCO5A1, SP140, PDE3A, TTC7A, IRF8, PTGFRN, MARCO, ESR2,
ANAPC4, ASTN2, LRP1B, NOTCH4, FARP2, NTM, RMDN2, AOPEP, CRACR2A, PHACTR2, CELA2A, GLI2, AOX2P, CNNM3, F13B, DNAH10, PCSK5, OR56A4, PHF2P1, MACROD2, CNTN5, LINGO2, LHFPL3, TSNARE1, EPSTI1,
ROBO1, DSCAML1, USP8, DPF3, NELL1, CSMD1, LOC100288181, PKNOX2, PEBP4, STK32C, SGSM1, ARHGAP42, SLC35F4, TEX36, PSAT1

Set: abnormality of reproductive system physiology
An abnormal functionality of the genital system. (Human Phenotype Ontology, HP_0000080)
Link: http://jjwanglab.org/gwasdb/gwasdb2/gwasdb2/go_trait/HP:0000080
